Organism: Homo sapiens
Source: Harmonizome dataset GO Biological Process Annotations 2015
Set type: biological process

Genes (11):
PASK METRNL SGIP1 FLCN BMP8A PRKAA2 PRKAA1 PPARGC1A FOXO1 MLXIPL NR1D2

Gene set: regulation of energy homeostasis
Any process that modulates the frequency, rate or extent of energy homeostasis. (Gene Ontology, GO_2000505)
Link: http://amigo.geneontology.org/amigo/term/GO:2000505
